# cysteine-tRNA ligase activity

Organism: Candidozyma auris
Source: Gene Ontology annotations
Aspect: molecular function
Evidence codes: IEA electronic annotation

Catalysis of the reaction: ATP + L-cysteine + tRNA(Cys) = AMP + diphosphate + L-cysteinyl-tRNA(Cys).

Genes annotated directly (1):
- CJI97_004208: enables, IEA

Identifier: GO:0004817
Synonyms: cysteinyl-tRNA synthetase activity
Parent terms: is a aminoacyl-tRNA ligase activity
